Organism: Homo sapiens
Source: ChEA3 tissue library, brain
Content: genes co-expressed with the factor in samples of this tissue

Co-expressed genes (300):
LMTK3, KIFC2, RGS11, SPTBN4, TNK2, MINK1, MAPK8IP3, MAST1, DGKZ, GRIN1, NOXA1, NPIPA1, SLC22A17, ACAP3, VWA5B2, BEGAIN, KNDC1, ARHGEF4, FKBP8, SRCIN1, RAP1GAP, CABP1, MAP3K10, GNAO1, PIP5K1C,
BRSK1, SYT7, TMEM59L, UNC5A, CEP170B, PITPNM2, DPP7, KLC2, RUNDC3A, PLCH2, MCF2L, ANKRD24, PKD1, YPEL3, ADGRL1, MROH1, DNM1, KCNT1, CLIP3, TOM1L2, JPH4, OGFR, GRK2, SEPTIN5, LENG8,
PNPLA6, CORO6, EEF1A2, RAPGEFL1, ADGRB2, JPH3, RP5-1187M17.10, ADGRB1, MAPRE3, DLGAP3, ABTB1, PPFIA3, NRXN2, ATN1, KCNH3, CAMTA2, TSPOAP1, IQSEC2, WBP2, ABCC8, CNTNAP1, CLIP2, TLE5, IGSF8, CACNA1I,
CAMK2B, MAPK8IP1, AGAP3, GDI1, PDZD4, STX1A, DMTN, AJM1, SNCB, ADAM11, IQSEC3, PDIA2, HID1, ABHD8, SGSM2, SLC8A2, PSD, SLC6A7, KIF1A, STXBP1, PRKAR1B, SYN1, MGLL, GALNT9, AP1G2,
VIPR1, PRRT1, SNRNP70, AC138969.4, AP3B2, CPLX1, DNAJB2, PLEKHG5, CKMT1B, STX1B, GOLGA7B, SHISA7, SCAF1, HCN2, RHBDL1, SCAMP5, GPR162, ZER1, ARHGDIG, NFIX, EVI5L, GIT1, FBXO44, CLSTN3, FAIM2,
SHANK1, CEND1, MAPK8IP2, PRRT2, KCNC3, PPP1R12C, GGT7, FBXL16, SIRPA, CLSTN1, RAB3A, ABCA3, FBXO41, SNPH, KCNAB2, B3GAT1, PPP2R5B, NEURL1, MTSS2, SV2A, TUBGCP6, MICAL3, RPH3A, TESK1, ATP6V0A1,
EPHB6, SNX32, MLLT6, SPEG, IDUA, ZBTB4, APBB1, ITPK1, CTIF, RUSC2, SLC17A7, ARHGAP23, MADD, DLG4, CALCOCO1, SYNGR1, CACNB1, ATP1A3, ATP13A2, PANX2, PITPNM3, TTBK1, GRINA, PPP1R9B, PPFIA4,
SIN3B, SH3GLB2, RNF112, TSPYL2, HIP1R, BIN1, PACSIN1, GABBR1, ZFYVE28, GRIPAP1, GRIK5, SEZ6L2, IQSEC1, ENO2, PALM, INF2, HR, TPPP, SPTBN2, PNMA8B, DCTN1, NCOR2, CALY, AC255361.1, PRKCG,
MGRN1, PICK1, PKD1P1, SCN1B, MAPT, CES4A, NAPA, NCDN, MGAT5B, ASPNAT, ARHGEF25, ACADVL, PHYHIP, NISCH, JADE2, MT-ND2, ADORA1, PNCK, NDRG4, CTSF, EXTL1, SLC12A5, SYP, KCNJ9, RASGRF1,
OGDHL, FMNL1, CHRD, ROGDI, MICAL2, HSF4, MEF2D, TPCN1, ABCA2, APLP1, LGI4, RP11-1212A22.1, CARMIL2, DIRAS1, LGI3, NPDC1, ADAP1, PTPRN, NRSN2, PCSK1N, TNFSF12, GAS2L1, SYT5, NPM2, SYCE1,
CBX7, ANAPC2, MAP1LC3A, CDH22, NRGN, REEP2, HDAC5, LYNX1, SLC25A23, TMEM151B, NBL1, AP2M1, PPP2R2C, SLC6A17, WNK2, ALS2CL, RP11-958N24.1, SLC6A1, TRIM3, PI4KA, THRA, EPB41L1, SPOCK2, THY1, NFIC,
SPRYD3, PACS2, TNS2, KIF5A, CAMK2G, PLEKHM2, PNPLA7, TUBB4A, RPS6KA4, LMTK1, BTBD2, YPEL4, PIANP, RP11-5A19.5, NGEF, PTGDS, CAMKK1, MIB2, RELL2, TMEM63C, PRKCZ, RUSF1, CDK18, RBFOX3, NPTXR

Transcription factor: CC2D1A (coiled-coil and C2 domain containing 1A)
